# lytic vacuole

Organism: Canis lupus familiaris
Source: Gene Ontology annotations
Aspect: cellular component
Further genes annotated only to more specific terms: 435
Evidence codes: IBA biological aspect of ancestor; IEA electronic annotation

A vacuole that is maintained at an acidic pH and which contains degradative enzymes, including a wide variety of acid hydrolases.

Genes annotated directly (2):
- ABCC13 (ATP binding cassette subfamily C member 13): located in, IEA
- UVRAG (UV radiation resistance associated): is active in, IBA | located in, IEA

Identifier: GO:0000323
Parent terms: is a vacuole
Child terms with annotated genes: lysosome (436); lytic vacuole membrane (238)
